transforming growth factor beta receptor activity, type II
Homo sapiens, Gene Ontology annotations

Combining with transforming growth factor beta to initiate a change in cell activity; upon ligand binding, binds to and catalyzes the phosphorylation of a type I TGF-beta receptor.

Identifier: GO:0005026
Synonyms: type II TGF-beta receptor activity; type II TGFbeta receptor activity; type II transforming growth factor beta receptor activity
Parent terms: is a transforming growth factor beta receptor activity
Aspect: molecular function
Evidence codes: IDA direct assay; IEA electronic annotation

Genes annotated directly (2):
- TGFBR2 (transforming growth factor beta receptor 2): enables, IDA (has input TGFBR1) PMID:7774578; IEA
- AMHR2 (anti-Mullerian hormone receptor type 2): enables, IDA PMID:10854429; IEA
